Organism: Rattus norvegicus
Source: Gene Ontology annotations
Aspect: biological process
Evidence codes: ISO sequence orthology

Genes annotated directly (3):
- Arr3 (arrestin 3): involved in, ISO
- Grk1 (G protein-coupled receptor kinase 1): involved in, ISO
- Rho (rhodopsin): acts upstream of or within, ISO

GO term: negative regulation of opsin-mediated signaling pathway
The process of restoring the photoreceptor cell to its unexcited state after termination of the stimulus (photon).
Identifier: GO:0016059
Parent terms: is a regulation of opsin-mediated signaling pathway; is a negative regulation of response to external stimulus; is a negative regulation of G protein-coupled receptor signaling pathway
Regulates: negatively regulates G protein-coupled opsin signaling pathway
